# pex19

Organism: Homo sapiens
Source: Harmonizome dataset GeneRIF Biological Term Annotations
Set type: biological term
Association: gene-biological term associations from literature-supported statements describing functions of genes
Measurement: association by literature curation

peroxisomal biogenesis factor 19. This gene is necessary for early peroxisomal biogenesis. It acts both as a cytosolic chaperone and as an import receptor for peroxisomal membrane proteins (PMPs). Peroxins (PEXs) are proteins that are essential for the assembly of functional peroxisomes. The peroxisome biogenesis disorders (PBDs) are a group of genetically heterogeneous autosomal recessive, lethal diseases characterized by multiple defects in peroxisome function. These disorders have at least 14 complementation groups, with more than one phenotype being observed for some complementation groups. Although the clinical features of PBD patients vary, cells from all PBD patients exhibit a defect in the import of one or more classes of peroxisomal matrix proteins into the organelle. Defects in this gene are a cause of Zellweger syndrome (ZWS), as well as peroxisome biogenesis disorder complementation group 14 (PBD-CG14), which is also known as PBD-CGJ. Alternative splicing results in multiple transcript variants. [provided by RefSeq, Aug 2010] (NCBI Entrez Gene Database, 5824)

Genes (9):
- PEX19 (peroxisomal biogenesis factor 19)
- GET3 (guided entry of tail-anchored proteins factor 3, ATPase)
- PEX26 (peroxisomal biogenesis factor 26)
- PEX3 (peroxisomal biogenesis factor 3)
- ABCD3 (ATP binding cassette subfamily D member 3)
- PEX5 (peroxisomal biogenesis factor 5)
- ABCD2 (ATP binding cassette subfamily D member 2)
- VCP (valosin containing protein)
- PEX14 (peroxisomal biogenesis factor 14)
